PMC7181582 F6
Homo sapiens, Enrichr library PFOCR Pathways 2023

Study: PMC7181582
Set type: genes read from a pathway figure of a published paper
Resource: https://pfocr.wikipathways.org/

Genes (15):
PFKL, GAPDH-PS15, TF, MTOR, IL6, LDHA, TIMP1, EPO, STAT3, VHL, GAPDH, ALDOA, TRF, PDK1, TFRC
